Organism: Caenorhabditis elegans
Source: WormEnrichr library GO Biological Process 2018
Set type: genes annotated to a Gene Ontology biological process

Genes (12):
age-1, akt-1, akt-2, daf-16, daf-28, egl-3, fsn-1, ins-4, ins-6, mkk-4, pdk-1, rpm-1

Gene set: regulation of neuromuscular junction development (GO:1904396)
